# small molecule transport: decreased (potassium(1+))

Organism: Candida albicans SC5314
Source: Candida Genome Database phenotype annotations

Genes whose perturbation gives this phenotype (1):
- TOK1 (Tok1p): null, homozygous diploid, classical genetics, decreased K+ efflux PMID:19175416

Parent terms: is a small molecule transport: decreased
